# thyroid dyshormonogenesis 4

Organism: Xenopus laevis
Source: Alliance of Genome Resources disease annotations
Evidence codes: IEA electronic annotation

A familial thyroid dyshormonogenesis that has material basis in homozygous or compound heterozygous mutation in IYD on chromosome 6q25.1.

Associated genes (1):
- iyd.L (iodotyrosine deiodinase L homeolog): implicated via orthology, IEA based on IYD (Hsa)

Identifier: DOID:0112188
Synonyms: congenital hypothyroidism due to dyshormonogenesis 4; deiodinase deficiency; genetic defect in thyroid hormonogenesis 4; iodotyrosine dehalogenase deficiency; IODOTYROSINE DEIODINATION DEFECT; IYD-related condition
Parent terms: is a autosomal recessive disease; is a familial thyroid dyshormonogenesis
